Gene list: interactions
Species: Homo sapiens
Database: Harmonizome dataset GeneRIF Biological Term Annotations
Set type: biological term
Association: gene-biological term associations from literature-supported statements describing functions of genes
Measurement: association by literature curation

Genes (2140):
ABCA1, ABCA7, ABCB1, ABCB11, ABCC1, ABCC11, ABCC2, ABCC3, ABCC6, ABCC8, ABCC9, ABCG2, ABI1, ABL1, ACAN, ACD, ACE, ACE2, ACHE, ACKR1, ACKR2, ACKR3, ACO2, ACP5, ACSL1,
ACSS2, ACTA2, ACTB, ACTG1, ACTN1, ACTN4, ACVRL1, ADA, ADAM10, ADAM12, ADAM15, ADAM9, ADAMTS13, ADAMTS15, ADAMTS19, ADAMTS4, ADCY1, ADCYAP1, ADD1, ADGRG1, ADGRG6, ADH1B, ADIPOQ, ADIPOR1, ADM,
ADM2, ADORA2A, ADORA2B, ADRA1A, ADRA2A, ADRA2B, ADRA2C, ADRB1, ADRB2, ADRM1, AFAP1L1, AFDN, AFP, AGER, AGO1, AGO2, AGO3, AGT, AGTR1, AHI1, AHNAK, AHR, AICDA, AIFM1, AIM2,
AIMP1, AIRE, AKAP12, AKAP7, AKR1C2, AKT1, AKT2, AKTIP, ALB, ALCAM, ALDH1B1, ALDH2, ALG2, ALK, ALOX5, ALOX5AP, ALX3, AMACR, AMBN, AMELX, AMFR, AMPH, AMY1A, ANAPC11, ANG,
ANK1, ANK2, ANKK1, ANKS1B, ANO1, ANP32A, ANPEP, ANTXR1, ANXA2, ANXA4, ANXA6, AOC3, AP2B1, AP2M1, APBA1, APBB1, APC2, APEX1, APLF, APOA1, APOA2, APOA4, APOA5, APOB, APOBEC3C,
APOBEC3G, APOC1, APOC3, APOD, APOE, APOL1, APP, APPL1, AQP2, AQP4, AR, AREG, ARF1, ARF6, ARHGAP1, ARHGEF25, ARHGEF9, ARID3A, ARL13B, ARL2, ARL3, ARMS2, ARNT, ARPC1B, ARR3,
ARRB1, ARRB2, ARSA, ARVCF, AS3MT, ATAD3A, ATAT1, ATL1, ATM, ATOH1, ATP1B1, ATP2A1, ATP2A2, ATP2B1, ATP2B2, ATP2B4, ATP6V1H, ATP7A, ATP7B, ATRIP, ATXN1, ATXN1L, ATXN7, AURKA, AVP,
AVPR1A, AXIN1, AXIN2, AXL, B2M, BACE1, BAG3, BAK1, BANF1, BATF3, BAX, BBC3, BCAM, BCAR1, BCAR3, BCKDHB, BCL11A, BCL2, BCL2A1, BCL2L1, BCL2L10, BCL2L11, BCL2L2, BCL3, BCR,
BDNF, BECN1, BID, BIN1, BIRC5, BLM, BLVRA, BMP2, BMP7, BMPR2, BRAF, BRCA1, BRCA2, BRD4, BRIP1, BRPF1, BRS3, BSG, BST1, BST2, BTAF1, BTLA, BTNL2, BTRC, BUB1B,
C1GALT1, C1QA, C1QB, C1QC, C1R, C1S, C3, C5AR1, CA1, CA2, CABP1, CACNA1A, CACNA1B, CACNA1C, CADM1, CALB2, CALCA, CALCRL, CALM1, CALR, CAMP, CANX, CAPN3, CARD6, CARM1,
CASK, CASP3, CASP9, CASQ2, CASR, CAST, CAT, CAV1, CAVIN1, CBFA2T3, CBLB, CBS, CBX5, CCDC88A, CCKBR, CCL11, CCL18, CCL2, CCL27, CCL5, CCM2, CCN1, CCND1, CCNE1, CCNT1,
CCR1, CCR10, CCR2, CCR4, CCR5, CCR7, CD14, CD151, CD160, CD163, CD177, CD1A, CD1D, CD1E, CD200, CD200R1, CD209, CD22, CD226, CD244, CD27, CD274, CD276, CD28, CD2AP,
CD2BP2, CD300LF, CD34, CD36, CD38, CD4, CD40, CD40LG, CD44, CD46, CD47, CD48, CD53, CD55, CD63, CD68, CD70, CD74, CD80, CD81, CD82, CD86, CD8A, CD9, CDA,
CDC42, CDC45, CDH1, CDH11, CDH2, CDH23, CDH3, CDH5, CDK19, CDK2, CDK4, CDK8, CDKL5, CDKN1A, CDKN1B, CDKN1C, CDKN2A, CDON, CDT1, CDX1, CDX2, CEACAM1, CEACAM5, CEBPA, CEBPB,
CEBPD, CEBPG, CEL, CELF1, CENPF, CEP152, CEP192, CEP290, CETP, CFD, CFH, CFI, CFTR, CHCHD5, CHCHD7, CHD1, CHD4, CHEK1, CHEK2, CHMP1A, CHMP1B, CHMP3, CHMP7, CHP2, CHRM2,
CHRNA3, CHRNA4, CHRNA5, CHRNA7, CHRNB4, CIB1, CIDEC, CIITA, CIP2A, CISH, CKB, CKM, CLASP1, CLASP2, CLCN5, CLDN1, CLDN2, CLDN3, CLDN5, CLEC1B, CLEC2D, CLEC4M, CLIP1, CLIP3, CLSPN,
CLU, CMA1, CMYA5, CNGA3, CNOT8, CNR1, CNTFR, CNTN2, COIL, COL16A1, COL1A1, COL1A2, COL25A1, COL2A1, COL3A1, COL4A1, COL4A3, COL4A4, COL4A5, COL6A6, COL7A1, COMMD1, COMMD6, COMP, COMT,
COPS2, COPS8, CORO1B, CP, CPSF6, CR1, CR2, CRB3, CREB1, CREBBP, CRHR1, CRP, CRTAM, CRTC3, CRYAA, CRYAB, CRYBA1, CRYBB1, CRYBB2, CRYGC, CRYGD, CSF1, CSF1R, CSF2, CSK,
CSNK2A1, CSNK2B, CSPG4, CTCF, CTLA4, CTNNB1, CTNNBIP1, CTNNBL1, CTNND1, CTSB, CTSD, CTSG, CTSK, CTSV, CTTN, CUBN, CUL1, CUL3, CX3CL1, CX3CR1, CXADR, CXCL10, CXCL12, CXCL13, CXCL16,
CXCL5, CXCL8, CXCL9, CXCR1, CXCR2, CXCR3, CXCR4, CXCR5, CXCR6, CYB5A, CYBA, CYP11A1, CYP19A1, CYP1A1, CYP1A2, CYP1B1, CYP26A1, CYP2A6, CYP2B6, CYP2C19, CYP2C8, CYP2C9, CYP2D6, CYP2E1, CYP2J2,
CYP3A4, CYP3A5, CYP51A1, CYP7B1, CYTH2, DAG1, DAO, DAOA, DAXX, DBH, DBN1, DCC, DCTN1, DCTN2, DDC, DDR1, DDX1, DDX39B, DDX50, DEAF1, DEFA1, DEFA5, DES, DFFB, DHFR,
DHX9, DIAPH3, DICER1, DIS3, DISC1, DKK1, DLC1, DLD, DLG1, DLG4, DMPK, DNAJA3, DNAJB11, DNAJB1P1, DNAJC5, DNM1, DNM1L, DNMT1, DNMT3B, DNMT3L, DPP4, DPP8, DPP9, DRD1, DRD2,
DRD3, DRD4, DRD5, DSP, DTD1, DTNA, DTNB, DTNBP1, DUOX1, DUOX2, DYNLL1, DYSF, E2F1, E2F3, E2F4, ECM1, EDA, EDN1, EDNRA, EDNRB, EEF1A1, EEF1E1, EFNA1, EFNA3, EFNA4,
EFNB1, EFNB2, EGF, EGFR, EGLN3, EGR1, EIF2AK2, EIF2S1, EIF3E, EIF4A1, EIF4A3, EIF4ENIF1, EIF4G1, EIF6, ELAVL1, ELF5, ELN, ELOVL4, ELP1, EMD, ENG, ENPP1, ENTPD3, ENTPD5, EP300,
EPB41, EPB42, EPHA1, EPHA2, EPHA3, EPHB2, EPHB4, EPHX1, EPOR, EPS15, EPS8, ERAP1, ERBB2, ERBB3, ERBB4, ERCC1, ERCC2, ERCC4, ERCC5, ERCC6, ERCC8, EREG, ERH, ERN1, ERO1A,
ERO1B, ERP44, ESR1, ESR2, ESRRA, ETFB, ETS1, ETS2, ETV5, EXO1, EXOC2, EXOC8, EXOSC1, EXOSC10, EXOSC2, EXOSC3, EXOSC4, EXOSC5, EXOSC6, EXOSC7, EXOSC8, EXOSC9, EXTL2, EYA1, EZH2,
EZR, F10, F11, F12, F13A1, F13B, F2, F2R, F2RL1, F3, F5, F7, F8, F9, FABP2, FABP6, FABP7, FADD, FAF1, FAS, FASLG, FBLN5, FBN1, FBN2, FBXO32,
FBXW7, FCAR, FCER2, FCGR1A, FCGR2A, FCGR2B, FCGR3A, FCGRT, FEN1, FERMT2, FEZ1, FFAR1, FFAR2, FGA, FGB, FGF1, FGF13, FGF19, FGF2, FGF20, FGFR1, FGFR3, FGFR4, FGG, FHL2,
FIG4, FIS1, FKBP5, FKBP6, FKBP8, FLG, FLII, FLNA, FLNC, FLOT1, FLOT2, FMR1, FN1, FOLH1, FOS, FOSL1, FOXC1, FOXF2, FOXL2, FOXO1, FOXO4, FOXP3, FPR2, FRAS1, FRS2,
FRS3, FSHR, FTO, FUCA1, FUT3, FXN, FYB1, FYN, FZD2, FZD5, G3BP2, G6PD, GAB1, GAB2, GABARAPL1, GABBR1, GABBR2, GABRA1, GABRA2, GABRR2, GAD2, GADD45B, GAK, GALK1, GAPDH,
GAS6, GATA1, GATA2, GATA3, GATA4, GBA3, GBE1, GCG, GCKR, GDNF, GFRA1, GFRA2, GFRA3, GHR, GHRL, GIP, GIPC1, GIT1, GJA1, GJA5, GJB2, GKN2, GLI1, GLI3, GLRA1,
GLUD1, GM2AP1, GNA13, GNA15, GNAQ, GNAS, GNB3, GNE, GNL3L, GNRH1, GOLGA2, GOPC, GP1BA, GP1BB, GP6, GPHN, GPI, GPIHBP1, GPR15, GPR3, GPS2, GPX4, GRB2, GRB7, GREB1,
GRIA4, GRIK1, GRIN1, GRIN2B, GRM5, GRSF1, GSAP, GSK3B, GSTA1, GSTM1, GSTP1, GSTT1, GTF2A1, GTF2H2, GTF2H4, GTF2I, GTF2IRD1, GUCA2A, GUCY1A2, H1-1, H1-2, H1-3, H1-4, H2BC26, H3-4,
H3C14, H3C15, H4C16, HAMP, HAND1, HAND2, HAVCR1, HBA1, HBA2, HBB, HBE1, HBG1, HBG2, HBS1L, HCK, HCRTR1, HDAC1, HDAC2, HDAC6, HDAC8, HDAC9, HFE, HGF, HIF1A, HIPK2,
HJV, HLA-A, HLA-B, HLA-C, HLA-DMA, HLA-DQB1, HLA-DRB1, HLA-DRB3, HLA-E, HLCS, HMGB1, HMGCR, HMGN1, HMOX1, HMOX2, HNF1A, HNF4A, HNP1, HNRNPA1, HNRNPD, HNRNPH1, HNRNPL, HOGA1, HOOK1, HOXA@,
HOXD@, HP, HPRT1, HPSE, HR, HRAS, HRC, HRH1, HRH2, HSD11B2, HSD3B2, HSF1, HSF4, HSP90AA1, HSP90AA2P, HSP90AB1, HSPA13, HSPA1A, HSPA1B, HSPA4, HSPA5, HSPA8, HSPA9, HSPB1, HSPB8,
HSPBP1, HSPD1, HSPG2, HSPH1, HTN1, HTR1B, HTR2A, HTR2B, HTR2C, HTR3A, HTR3B, HTR7, HTRA1, HTT, HVCN1, IAPP, IBSP, ICAM1, ICAM3, ICOS, ICOSLG, IDH1, IDO1, IFI16, IFI35,
IFITM1, IFNA1, IFNA8, IFNAR1, IFNAR2, IFNG, IGF1, IGF1R, IGF2, IGF2BP2, IGF2R, IGFBP1, IGFBP2, IGFBP3, IGH, IGHE, IGL, IHH, IKBKB, IKBKE, IKBKG, IKZF1, IL10, IL12A, IL12B,
IL13, IL13RA1, IL15, IL15RA, IL17A, IL17F, IL18, IL19, IL1A, IL1B, IL1R2, IL1RN, IL2, IL20, IL21, IL23R, IL24, IL27, IL2RA, IL32, IL4, IL4R, IL6, IL6ST, IL7,
ILF2, ILK, IMPDH2, INHBA, INS, INSIG1, INSIG2, INSL3, INSL5, INSR, IQGAP1, IQGAP2, IQGAP3, IRAK1, IRF3, IRF5, IRF6, IRF7, IRS1, ISCU, ISG15, ISL1, ISL2, ITGA11, ITGA2,
ITGA2B, ITGA3, ITGA4, ITGA5, ITGA6, ITGAE, ITGAL, ITGAM, ITGAV, ITGB1, ITGB2, ITGB3, ITGB4, ITGB5, ITGB8, ITK, ITM2B, ITPR3, ITSN1, JAG1, JAK2, JAK3, JAM3, JARID2, JMJD6,
JPH2, JUN, KAT8, KCNA1, KCNA3, KCNB1, KCNC4, KCND3, KCNE1, KCNE2, KCNE3, KCNH2, KCNJ1, KCNJ11, KCNJ4, KCNJ6, KCNK2, KCNMA1, KCNN4, KCNQ1, KCNQ2, KCNS1, KDR, KEAP1, KHSRP,
KIAA0319, KIF11, KIF16B, KIF1B, KIF4A, KIF5B, KIFBP, KIFC1, KIR2DL2, KIR2DL3, KIR3DL1, KISS1, KIT, KITLG, KLF1, KLF6, KLK3, KLRA1P, KLRB1, KLRK1, KMT2A, KNG1, KPNA1, KPNB1, KRAS,
KRT14, KRT18, KRT5, L1CAM, LAIR2, LALBA, LAMA1, LAMC2, LAMP3, LATS2, LCAT, LCK, LCP2, LEF1, LEP, LEPR, LGALS1, LGALS3, LGALS9, LGALS9C, LHCGR, LHX1, LIFR, LIG1, LIG4,
LILRB1, LILRB2, LIMS1, LIN28A, LINGO1, LIPC, LITAF, LMAN1, LMNA, LMNB1, LMNB2, LORICRIN, LPAR1, LPAR2, LPL, LRP1, LRP2, LRP5, LRP6, LRRC15, LRRK2, LRRTM3, LTBP1, LTBR, LTC4S,
LTF, LY96, LYN, LYPLAL1, MADCAM1, MAF, MAG, MAGEA1, MAOA, MAOB, MAP1A, MAP1LC3A, MAP2, MAP2K1, MAP2K4, MAP2K7, MAP3K11, MAP3K5, MAP3K7, MAPK1, MAPK10, MAPK14, MAPK3, MAPK8, MAPKAPK5,
MAPRE1, MAPRE2, MAPT, MARCHF1, MARCKS, MARK4, MASP2, MATN2, MBD1, MBD2, MBL2, MBNL1, MC1R, MC2R, MC4R, MCCC2, MCL1, MCM2, MCM7, MDC1, MDM2, MDM4, ME1, MECP2, MEIS2,
MEN1, MET, MFN1, MFN2, MGMT, MICA, MIF, MIF4GD, MIP, MIR103A1, MIR122, MIR138-1, MIR155, MIR17, MIR17HG, MIR196A2, MIR200A, MIR204, MIR21, MIR210, MIR27B, MIR29A, MIR31, MIR34B, MIR34C,
MIR375, MIR423, MIR499A, MKI67, MLH1, MMAB, MMACHC, MMADHC, MMP1, MMP10, MMP13, MMP14, MMP2, MMP3, MMP7, MMP9, MORF4L1, MPL, MPO, MPZ, MRC1, MRE11, MRFAP1, MRGPRX1, MRGPRX2,
MSH2, MSH6, MSN, MSTN, MSX1, MT-TD, MT3, MTA1, MTA2, MTAP, MTCH2, MTF1, MTHFD1, MTHFR, MTOR, MTR, MTRR, MUC1, MUC5AC, MUC7, MUTYH, MYB, MYBBP1A, MYBPC2, MYBPC3,
MYC, MYCN, MYD88, MYH14, MYH9, MYLK, MYO15A, MYO1E, MYO5A, MYOT, NACC1, NAIP, NAT1, NAT2, NBEA, NBN, NCAM1, NCBP1, NCF1C, NCF2, NCF4, NCK1, NCK2, NCOA1, NCOA2,
NCOA3, NCOA4, NCOR1, NCOR2, NCR3, NCR3LG1, NCSTN, NDC80, NDUFA13, NEB, NEBL, NECTIN1, NECTIN2, NECTIN4, NEDD4, NEDD4L, NEDD8, NEDD9, NEFL, NEGR1, NEK1, NEK6, NEO1, NEUROD1, NEWENTRY,
NF1, NF2, NFE2L2, NFKB1, NFKB2, NFKBIA, NFKBIL1, NFKBIZ, NFYB, NGF, NGFR, NHEJ1, NHERF1, NHERF2, NKX2-1, NKX2-5, NKX3-1, NLGN2, NLRC4, NMI, NMNAT1, NOD1, NOD2, NOL3, NOM1,
NONO, NOP56, NOP58, NOS2, NOS3, NOTCH1, NOTCH2, NOX1, NOXA1, NOXO1, NPHP1, NPHS1, NPLOC4, NPM1, NPPA, NPR1, NPR2, NPR3, NPSR1, NPY, NPY1R, NPY2R, NQO1, NR0B2, NR1H2,
NR1I2, NR2E1, NR2E3, NR2F1, NR3C1, NR3C2, NR4A1, NR5A2, NRBF2, NRG1, NRP1, NRP2, NRXN1, NTF3, NTF4, NTN1, NTRK1, NTRK2, NTSR1, NUCLEOLIN, NUDT21, NUF2, NUP107, NUP133, NUP153,
NUP160, NUP62, NUP98, NXF1, OCLN, OGA, OPA1, OPRM1, OPTC, ORAI1, OTUB1, OXTR, P2RX1, P2RX2, P2RX3, P2RX4, P2RX5, P2RY11, PA2G4, PABPC1, PACSIN1, PADI4, PAFAH1B1, PAK1, PAK2,
PALLD, PARK7, PARN, PARP1, PARP2, PASK, PATL1, PAX5, PAX6, PAX9, PCBP1, PCBP2, PCDH15, PCNA, PCP2, PCSK1N, PCSK9, PCYT1A, PDCD1, PDCD4, PDCD6IP, PDE3B, PDE4D, PDGFRB, PDIA2,
PDLIM1, PDPN, PDZK1, PEA15, PEBP1, PECAM1, PELP1, PF4, PFN1, PGK1, PGR, PHOX2A, PHOX2B, PI4KA, PIANP, PIAS1, PIAS2, PIAS4, PICK1, PIK3AP1, PIK3C3, PIK3CG, PIK3R1, PIK3R2, PIKFYVE,
PILRA, PIN1, PIP5K1C, PITX2, PIWIL1, PKD1, PKD2, PKP1, PKP3, PLA2G2A, PLAGL1, PLAT, PLAU, PLAUR, PLCB2, PLCD1, PLCE1, PLCG1, PLCL1, PLD1, PLEKHG6, PLEKHO1, PLG, PLIN1, PLIN2,
PLK1, PLK4, PLN, PLTP, PLXNB1, PMAIP1, PML, PMP22, PMS2, PNKP, PNLIP, PNMT, PNP, PNPLA2, PNPT1, POLB, POLD2, POLD3, POLG, POLH, POLL, POLR1G, POM121, POMC, PON1,
POP7, POR, POU2AF1, POU2F1, POU2F2, PPARA, PPARD, PPARG, PPARGC1A, PPIA, PPIL1, PPL, PPP1R1B, PPP2R5A, PPP2R5C, PRC1, PRDM9, PRG2, PRG4, PRKACA, PRKCA, PRKCB, PRKCD, PRKCE, PRKCZ,
PRKD1, PRKDC, PRKG1, PRKG2, PRKN, PRL, PRLR, PRMT1, PRNP, PROC, PROCR, PROK1, PROKR1, PROKR2, PRPF3, PRPS1, PRPS2, PRTN3, PSEN1, PSEN2, PSENEN, PSMC3, PSMD10, PTBP1, PTEN,
PTGDS, PTGER1, PTGS2, PTH1R, PTH2R, PTHLH, PTK2, PTK6, PTK7, PTN, PTP4A3, PTPN1, PTPN11, PTPN13, PTPN2, PTPN22, PTPN6, PTPN7, PTPRA, PTPRC, PTPRD, PTPRE, PTPRF, PTPRM, PTPRN,
PTPRS, PTRH1, PTTG1, PTX3, PVR, PXN, PYCARD, PYDC1, PYY, QPCT, RAB11A, RAB11B, RAB11FIP4, RAB1A, RAB22A, RAB27A, RAC1, RACK1, RAD18, RAD21, RAD23A, RAD50, RAD51, RAD51B, RAD51C,
RAD51D, RAD54L, RAF1, RALA, RAMP2, RAN, RANBP9, RAP1A, RAP1GDS1, RAP2A, RAPGEF3, RARA, RARG, RASD2, RASSF1, RASSF5, RAVER1, RB1, RBBP4, RBCK1, RBM25, RBP4, RBPJ, RBSN, RCC1,
RCOR1, RDX, RECK, REG3A, REL, RELA, RELN, REV1, RHAG, RHO, RHOA, RHOB, RHOH, RHOQ, RIC3, RIGI, RILP, RIOX1, RIPK1, RIPK2, RLBP1, RLN1, RN7SK, RNASE3, RNASEL,
RNF31, RNU2-1, RO60, ROBO1, ROBO2, ROBO4, ROR2, RPA1, RPA2, RPL10, RPL29, RPN2, RPP25, RPRD1B, RPS6KA1, RPS6KA3, RPS6KB1, RPSA, RRBP1, RRM1, RS1, RSF1, RTKN, RTN2, RTRAF,
RUNX1, RUNX1T1, RUNX2, RUVBL1, RUVBL2, RXFP2, RXFP4, RXRA, RYR2, S100A10, S100A16, S100A4, S100A6, S100A8, S100A9, S1PR1, SAMHD1, SART3, SCAMP2, SCARB1, SCN1A, SCN2A, SCN4A, SCN5A, SCN8A,
SCNN1A, SCNN1B, SCNN1D, SCNN1G, SCRIB, SCTR, SDC1, SDC2, SDCBP, SEC31A, SELE, SELL, SELP, SELPLG, SEMA3A, SEMA3C, SENP2, SEPTIN11, SEPTIN2, SEPTIN4, SEPTIN6, SEPTIN9, SERPINA6, SERPINB11, SERPINC1,
SERPIND1, SERPINE1, SERPINF1, SERPINF2, SERPING1, SERPINI1, SET, SFRP4, SFTPA1, SFTPB, SFTPC, SFTPD, SH2D1A, SH3KBP1, SH3PXD2A, SHANK2, SHANK3, SHC1, SHH, SHMT1, SIGLEC5, SIGLEC9, SIL1, SIRPA, SIRT1,
SIRT6, SIRT7, SKA1, SKA2, SKA3, SLC11A1, SLC15A1, SLC15A2, SLC16A2, SLC19A1, SLC1A1, SLC1A4, SLC22A6, SLC25A4, SLC25A6, SLC26A5, SLC26A9, SLC29A1, SLC29A2, SLC2A1, SLC2A3, SLC31A1, SLC3A2, SLC4A1, SLC4A4,
SLC5A5, SLC6A1, SLC6A2, SLC6A3, SLC6A4, SLC7A9, SLC8A1, SLC8A2, SLC8A3, SLC9A1, SLC9A2, SLCO1B1, SLCO1B3, SLCO2B1, SLIRP, SLIT2, SLIT3, SLPI, SLX4, SMAD1, SMAD2, SMAD3, SMAD4, SMAD5, SMARCA2,
SMARCA4, SMARCC1, SMC3, SMN1, SMNDC1, SMO, SMOC1, SNCA, SNCG, SNRPA1, SNRPB2, SNU13, SNUPN, SNW1, SNX33, SNX9, SOCS2, SOCS3, SOD1, SOD2, SORL1, SOS1, SOST, SOX17, SOX6,
SOX9, SP1, SP4, SP7, SPA17, SPARC, SPDEF, SPEG, SPHK1, SPI1, SPINT1, SPN, SPOP, SPP1, SPRED1, SPRY2, SPRY4, SPTA1, SPTB, SRA1, SRC, SRPK1, SRSF1, SRSF2, SRSF3,
SSB, SSRP1, SSTR2, SSTR5, ST14, ST6GALNAC2, STAB2, STAG2, STAM, STAM2, STAMBP, STAP2, STAR, STAT1, STAT2, STAT3, STAT4, STAT5A, STAT5B, STATH, STAU1, STIM1, STING1, STIP1, STK3,
STK4, STX1A, STX5, STXBP1, SULF1, SULF2, SULT1A1, SUMF1, SUMO1, SUMO2, SUMO3, SUN1, SUN2, SUPT7L, SVEP1, SVIP, SYK, SYNJ2, SYNM, SYT1, SYTL5, SYVN1, TAAR1, TAB1, TAB2,
TAB3, TAC1, TAC3, TACR1, TACR2, TADA3, TAF1, TAF3, TAF4, TAF4B, TAL1, TAMALIN, TANK, TAPBP, TARDBP, TAS1R2, TAS1R3, TAX1BP1, TBK1, TBP, TBX19, TBX20, TCEA3, TCF3, TCF7L2,
TCN1, TDG, TECPR1, TEK, TERF1, TERF2, TERT, TF, TFAM, TFR2, TFRC, TG, TGFA, TGFB1, TGFBI, TGFBR2, TGM2, THBD, THBS1, THBS2, THBS4, THRB, THY1, TIAL1, TIE1,
TIMP1, TIMP2, TIMP3, TINF2, TIRAP, TJP1, TLE1, TLN1, TLN2, TLR2, TLR3, TLR4, TLR5, TLR6, TLR7, TLR9, TMEM183A, TMPO, TNC, TNF, TNFAIP3, TNFAIP6, TNFRSF10B, TNFRSF11A, TNFRSF11B,
TNFRSF12A, TNFRSF14, TNFRSF17, TNFRSF18, TNFRSF19, TNFRSF1A, TNFRSF6B, TNFRSF9, TNFSF11, TNFSF12, TNFSF13, TNFSF13B, TNFSF15, TNFSF18, TNKS, TNNC1, TNNI3, TNNT2, TOB1, TOLLIP, TOMM40, TOP1, TOP2A, TP53, TP53BP1,
TP63, TP73, TPM1, TPMT, TPP1, TPPP, TPR, TRA, TRADD, TRAF2, TRAF3, TRAT1, TRB, TRD, TRDN, TRG, TRHR, TRIB1, TRIM11, TRIM16, TRIM24, TRIM28, TRIM5, TRNAU1AP, TRPC1,
TRPC3, TRPM6, TRPM7, TRPV1, TRPV4, TRRAP, TSC1, TSC22D3, TSG101, TSHR, TSLP, TSPO, TTC1, TTN, TTR, TUBA4A, TUBB1, TUBB3, TUBG1, TWIST1, TYMS, TYRP1, U2AF1, UBA52, UBASH3A,
UBC, UBD, UBE2I, UBIAD1, UBQLN2, UBTF, UBXN7, UCHL1, UCN, UFD1, UGP2, UGT1A1, UGT1A7, UGT2B7, UHRF1, UIMC1, UNC13D, UNC5B, UNG, USF1, USH1C, USO1, USP2, USP22, USP7,
USP8, UTS2R, VAC14, VAPA, VAPB, VASP, VAV1, VAV3, VCAM1, VCAN, VCP, VDAC1, VDR, VEGFA, VEGFC, VEGFD, VHL, VIM, VKORC1, VRK1, VRK2, VSNL1, VTCN1, VTN, VWF,
WAS, WASF2, WASL, WDR5, WIF1, WIPF1, WNK1, WNT10A, WNT5A, WNT7A, WRN, WT1, WWOX, XPA, XPC, XPO1, XRCC1, XRCC4, XRCC5, XRCC6, XYLT2, YAP1, YARS1, YWHAE, YWHAG,
YWHAZ, YY1, ZAP70, ZBTB16, ZBTB24, ZEB2, ZFPL1, ZFYVE9, ZIC3, ZNF224, ZNF350, ZP1, ZP2, ZP3, ZPBP
